regulation of muscle system process
Mus musculus, Gene Ontology annotations

Any process that modulates the frequency, rate or extent of a muscle system process, a multicellular organismal process carried out by any of the organs or tissues in a muscle system.

Identifier: GO:0090257
Parent terms: is a regulation of system process
Regulates: regulates muscle system process
Child terms with annotated genes: regulation of muscle contraction (183); regulation of muscle hypertrophy (93); regulation of muscle adaptation (121); regulation of relaxation of muscle (19)
Aspect: biological process
Evidence codes: IBA biological aspect of ancestor; IEA electronic annotation; IMP mutant phenotype

Genes annotated directly (4):
- Actn3 (actinin alpha 3): involved in, IMP PMID:18178581
- Dmd (dystrophin, muscular dystrophy): involved in, IBA; IEA
- Scn5a (sodium channel, voltage-gated, type V, alpha): involved in, IEA
- Utrn (utrophin): involved in, IEA

Further genes annotated to more specific terms (287):
Hsp90aa1, Abat, Jarid2, Rhoa, Il10ra, Nkx2-5, Prkag3, Ep300, Agrn, Chrm2, Shc1, Gnas, Smad4, Ptger2, Cartpt, Pde5a, Tnni3k, Ace2, Sri, Stub1, Myog, Aif1, Il10, Twf1, Camk2g,
Ddx39b, Chrna3, G6pdx, Akap1, Dag1, Bmp10, Bin1, F2r, Errfi1, Ppp3ca, Tmem38b, Ptk2, Nol3, Smtn, Ghsr, Grk2, Ptger4, Rbm10, Prkd1, Ccn4, Atp2b4, Scn4a, Fkbp1b, Lmna, Slc8a3,
Slc9a1, Sphk1, Anxa6, Smad7, Nr4a1, Hrc, Cers1, Ccn2, Trip10, Tmem38a, Ada, Rrad, Gsn, Rangrf, Ryr1, Chrnb4, Oxt, Itga2, Gper1, Gsk3a, Igf1, Akap9, Adrb1, Fxyd1, Kbtbd13,
Dbn1, Gtf2i, Oxtr, Rnf207, Calm2, Adra2a, Tnnc1, Igfbp5, Trpc3, Pln, Adora1, Pin1, Tnnt2, Gsto1, Zfp418, Ctdp1, Rgs4, Mylk2, Pparg, Cav1, Adgrd1, Srf, Camk2d, Myh7, Fgf13,
Adra2b, Cttn, Pde4b, Prkg1, Mrtfa, Sod1, Oxgr1, Spx, Neurog1, Calhm5, Calm1, Nmu, Stc1, Prok2, Edn1, Tacr1, Trpm4, Acacb, Ppara, Tnfrsf1b, Foxo1, Adrb3, Ece1, Foxo3, Nr3c1,
Dlg1, Mtor, Htr7, P2rx1, Adcy10, Kcnn4, Abcc8, Nfatc3, Edn3, Irag1, Tbxa2r, Tnni3, Mylk, Cdk9, Agt, Cacnb1, Atp1a1, Chrm3, Rock1, Nppa, Ehd3, Ins2, Jund, Adrb2, Dsp,
Tomm70a, Sln, Strit1, Dock4, Tacr2, Tnnc2, Nfatc1, Mrgprd, Mef2a, Tnni1, Smad3, Chga, Ucn, P2rx4, Hamp, Pi16, Cacng1, Sirt1, Kit, Dock5, Gtf2ird1, Lmcd1, Calm3, Cald1, Kcna1,
Kcnma1, Slc25a4, Tifab, Selenon, Dsg2, Zdhhc21, Grcc10, Myocd, Atp2b1, Adk, Fdps, Arhgap42, Myh7b, Dsc2, Mir448, Calca, Npnt, Notch1, G6pd2, Trim63, Eno1, Adra1a, Becn1, Adra2c, Gja5,
Edn2, Gsk3b, Pkp2, Mef2c, Gata5, Ptgs1, Kcnq1, Scn10a, Akap6, Oga, Hand2, Tnfrsf1a, Cav3, Setd3, Hamp2, Flt1, Cacnb2, Klf4, Adora2b, Pak1, Fbxo32, Adra1b, Tacr3, Mlip, Ptgs2,
Mymk, Gstm7, Lck, Ank2, Ttn, Prkca, Ghrl, Foxp1, Gata4, Hdac4, Ins1, Parp1, Glrx3, Npr3, Rem1, Rgs2, Myl3, Gtf2ird2, Nr4a3, Cacna1h, Cacna1s, Hcn4, Jup, Atp2a1, Srl,
Nos3, Mstn, C3, Casq2, Gucy1a1, Sumo1, Trpv4, Calcrl, Atp2a2, Ctnna3, Parp2, Cacna1c, Tnnt1, Casq1, Map2k1, Fkbp1a, Zc3h12a, Mtpn, Pawr, Ptger3, Tnnt3, Pde4d, Arg2, Pde9a, Cmya5,
Gdf1, Kcnj2, Dmpk, Atp1b1, Pin1rt1, Ryr2, Ptafr, Slc8a1, Atp1a2, Yy1, Rock2, Tead1
